Organism: Homo sapiens
Source: Harmonizome dataset HPO Gene-Disease Associations
Set type: phenotype
Association: gene-phenotype associations by mapping disease genes to disease phenotypes
Measurement: association by data aggregation

Genes (364):
AASS, ABCA1, ABCB7, ABCD4, ABCG5, ABCG8, ACAD8, ACSL4, ACTN1, ACVR1, ACVRL1, ADA, ADA2, ADAMTS13, ADAR, AGGF1, AIRE, AK1, AK2, AKT1, ALAD, ALAS2, ALDOA, ALPL, AMMECR1,
AMN, ANK1, ANKRD11, APOA1, APOB, ATM, ATP7B, ATR, ATRX, BCL11A, BMPR1A, BPGM, BRAF, BRCA2, BRIP1, BTK, C1GALT1C1, CA2, CALR, CASP10, CASR, CBLIF, CCBE1, CD151, CD19,
CD27, CD3D, CD3E, CD3G, CD40LG, CD59, CD81, CDAN1, CDIN1, CHD7, CISD2, CLCN7, COA5, COL4A1, COL7A1, COQ2, CORO1A, COX10, COX14, COX20, COX4I2, COX6B1, CP, CPOX, CR2,
CTC1, CTSK, CUBN, CXCR4, CYB5A, CYB5R3, CYP4F22, DCLRE1C, DGKE, DHFR, DKC1, DNAJC19, DNMT3B, DST, EGLN1, ELANE, ENG, EPAS1, EPB41, EPB42, EPCAM, EPOR, ERCC4, ERCC6L2, EVC,
EVC2, EWSR1, FAM111A, FANCA, FANCB, FANCC, FANCD2, FANCE, FANCF, FANCG, FANCI, FANCL, FANCM, FARS2, FAS, FASLG, FASTKD2, FAT4, FECH, FERMT1, FERMT3, FH, FMO3, FOXP3, FTCD,
G6PC3, G6PD, GALT, GATA1, GATA2, GBA1, GCLC, GCNT2, GDF2, GFI1, GFI1B, GLA, GLRX5, GP1BA, GPI, GPX1, GSR, GSS, HBA1, HBA2, HBB, HBD, HBG1, HBG2, HBZ,
HK1, HLA-B, HMOX1, HOXA11, HPGD, HPRT1, ICOS, IDH1, IDH2, IFT140, IGHV4-34, IL12B, IL2RG, IL7R, IRX5, ISCU, ITGA2B, ITGB3, ITGB4, ITK, IVD, JAK2, KCNE5, KIT, KLF1,
KLLN, KMT2D, KRAS, KRT14, LBR, LCAT, LCRB, LIG4, LIPA, LMBRD1, LMNB2, LPIN2, LRBA, LRRFIP2, LYRM7, LYST, MLH1, MLH3, MLX, MMAA, MMAB, MMACHC, MMADHC, MMP1, MMUT,
MPL, MS4A1, MSH2, MSH6, MTR, MTRR, MTTP, MUC1, MVK, MYD88, NBEAL2, NBN, NFKB2, NHEJ1, NHP2, NLRP3, NME1, NOD2, NOP10, NPHP1, NPHP4, NSUN2, NT5C3A, OCRL, PALB2,
PANK2, PCCA, PCCB, PCNT, PDGFRA, PEPD, PET100, PFKM, PGK1, PGM3, PHGDH, PIEZO1, PIGT, PIK3CA, PKLR, PLEC, PMS1, PMS2, PNP, PNPO, PRF1, PRKAR1A, PRKCD, PSAP, PSMB8,
PSTPIP1, PTEN, PTH1R, PUS1, RAB27A, RAB40AL, RAD51C, RAG1, RAG2, RARA, RBM8A, RECQL4, REN, RHAG, RMRP, RNASEH2A, RPL11, RPL15, RPL26, RPL35A, RPL5, RPS10, RPS14, RPS17, RPS19,
RPS24, RPS26, RPS29, RPS7, RTEL1, SARS2, SBDS, SC5D, SCARB2, SDHA, SDHB, SDHC, SDHD, SEC23B, SEMA3E, SFXN4, SH2B3, SH2D1A, SLC11A2, SLC19A2, SLC25A38, SLC2A1, SLC30A10, SLC46A1, SLC4A1,
SLC4A4, SLC7A7, SLCO2A1, SLX4, SMAD4, SMARCAL1, SMPD1, SNX10, SPTA1, SPTB, SRD5A3, SRP72, STEAP3, STIM1, STING1, STK11, STK4, STOM, STX11, TACO1, TBCE, TBXAS1, TCIRG1, TCN2, TERC,
TERT, TET2, TF, TGFB1, TGFBR2, TINF2, TMEM67, TMPRSS6, TNFRSF11A, TNFRSF13B, TNFRSF13C, TNFSF11, TNFSF12, TP53, TPI1, TREX1, UBR1, UMPS, UNC119, UNC13D, UROD, UROS, USB1, VHL, VIPAS39,
VPS13A, VPS33B, VPS45, WAS, WDR19, WFS1, WIPF1, WRAP53, WT1, XIAP, XK, YARS2, ZBTB20, ZBTB24

Set: abnormality of bone marrow cell morphology
An anomaly of the form or number of cells in the bone marrow. (Human Phenotype Ontology, HP_0005561)
Link: http://compbio.charite.de/hpoweb/showterm?id=HP:0005561
